Organism: Homo sapiens
Source: ChEA3 tissue library, hematopoietic
Content: genes co-expressed with the factor in samples of this tissue

Co-expressed genes (300):
RP11-455J15.1, RP1-102E24.6, RP11-467I20.5, STYXL2, AK6P1, FKBP9P1, AC009961.5, ZNF843, USP49, CFTR, ZFP37, PIGR, SLC25A16, MOGAT3, RPS3AP26, TCF23, NDE1P2, FUT2, GGT6, WDR93, EIF2S3B, PUS10, CYP2B7P, ARHGEF4, DENND2A,
TRIM6, PPP1CB, KCTD19, LRRC74BNL, GALR1, RPL7P9, AC079250.1, ACBD7, FMC1, NOG, TMEM210, TRPV3, SYP, NPHP1, POFUT4, RP11-382D8.5, RPS3AP6, MCMDC2, UGT1A1, RP1-278E11.3, EEF1A1P19, EYS, ZDHHC8BP, EEF1A1P6, RPL7P1,
TTC16, ZNF382, RPL7P23, MOBP, EEF1A1P13, RPS3AP5, STMND1, FBXW10, LRRC75A, PDE4C, RGPD5, SAMD5, AS3MT, CTRC, RPL7P6, LLPH, CA6, IGSF1, TACC2, SLC29A4, CCDC38, GOLIM4, MYADML, ELAPOR1, CLCC1,
CCNB3P1, PLA2G4C, LDAF1, RP11-15G8.1, EEF1A1P22, KIRREL3, PRELP, CAPZA1, ZNF19, EEF1A1P9, PRR27, Z97634.3, YWHAQP5, CCDC27, DSG3, KCNK3, TOR1AIP2, DRAXIN, FRMPD1, SULT2A1, SLC6A4, CTD-2192J16.15, PTBP2, C3orf70, PPP3CA,
EFCAB5, EEF1A1P8, LRP2BP, SLC28A2, IYD, FBXL8, RPL15P3, RERG, MORN3, RP1-152L7.8, EEF1A1P4, VSTM4, RP11-69L16.5, SEC14L6, NPFFR1, FLJ42102, KSR2, BNIP3P37, RP11-508N12.3, HAMP, FER1L4, AC016712.1, RP11-355O1.7, SSTR2, RPL21P119,
TMEM130, SHE, NOS2P3, MCOLN3, CPNE8, SLC30A2, ZNF527, CCDC40, ADAMTS7P4, RIMS2, MYO15A, ARHGAP8, FFAR2, ERN2, AGXT, CELA2A, GLB1L3, PRKN, ADAMTS4, RSPH10B, IQANK1, CTC-543D15.1, RP11-2I17.1, AC073065.3, HES2,
AC013470.8, RP11-11M20.2, SPATA6L, MAS1, ZNF969P, FITM2, TINAGL1, SIM2, MPPED2, CPT1C, TRIM16L, MCTP1, LDHAL6CP, PCDHA5, RAPGEF4, LCTL, SVOP, SEC22B, RSPH10B2, FAM3B, CTD-2547L16.3, MFN1, SFXN4, RP1-34L19.1, LLNLF-187D8.1,
HNRNPA1L3, RP11-354K4.1, ODAPH, RP11-490K7.4, FBXO27, TAS2R4, ANKRD20A1, CA14, TTC9, A1BG, TYRO3, C6orf141, PRELID3A, LGI1, WDR31, RPL3P7, RP11-484L7.1, HAP1, KANSL1L, ATP6V0D2, DNAJC22, SLC7A14, RP11-617J18.1, APOC1P1, AC073657.1,
ADAM29, LYRM7, FGFR2, TTLL9, DACT3, RP11-16F15.2, SLC1A2, SLC1A6, RNF207, UBA6, KCNJ14, ARHGDIG, BNIP3P28, NLRP8, TSPAN10, STRC, KLHL35, RGS22, SYNPO2L, TSLIG3C, MIER1, PSPN, LRRC36, AC005176.2, LDLRAD1,
P2RX5-TAX1BP3, KRT15, BMP7, ABCB5, ZNF283, RP11-395L14.17, TTYH1, HRG, RP11-58E21.1, RPL23, MYH7B, RP11-170M17.2, TIPE1, PCDHA9, TMEM52B, LUZP2, RPL3P2, AL354828.1, ZNF835, KLC3, RO60, RP11-627K11.1, HYPK, TMEM116, AGBL1,
LY6G5C, RP11-346I3.2, FNIP1, CA5A, EEF1A1P11, RBFOX3, RP11-290L7.5, MKRN9P, LRRC74B, TMC7, HERC2P8, ANXA13, ZNF221, SLC60A2, ZNF7, ZNF738, CHDH, OCIAD2, LETM1, HMGB1P39, CHST6, LSM12, NANOGP1, MACROD2, RPL21P75,
AL354828.2, TINCR, BPHL, TMEM191C, EML1, FUT6, RP11-492M23.2, RNF222, RP11-390M11.1, BCL10, CENPC, TNNT2, FER1L5, RPL21P120, IL17RD, DNAJC18, SCIN, ARPIN, DMC1, SLC47A1, ALDH1L1, CMB9-22P13.1, RP5-961K14.2, ZNF490, CDON

Transcription factor: AEBP2 (AE binding protein 2)
